Organism: Danio rerio
Source: Gene Ontology annotations
Aspect: biological process
Evidence codes: ISS sequence or structural similarity

Genes annotated directly (1):
- sirt2 (sirtuin 2 (silent mating type information regulation 2, homolog) 2 (S. cerevisiae)): involved in, ISS

Further genes annotated to more specific terms (3):
hace1, park7, abcb7

GO term: negative regulation of reactive oxygen species metabolic process
Any process that stops, prevents or reduces the frequency, rate or extent of reactive oxygen species metabolic process.
Identifier: GO:2000378
Synonyms: negative regulation of reactive oxygen species metabolism; negative regulation of ROS metabolic process
Parent terms: is a negative regulation of metabolic process; is a regulation of reactive oxygen species metabolic process
Regulates: negatively regulates reactive oxygen species metabolic process
Child terms with annotated genes: negative regulation of reactive oxygen species biosynthetic process (3)
